labyrinthine layer blood vessel development
Homo sapiens, miEAA, miRPathDB GO Biological process mature

microRNAs (10):
hsa-miR-9-3p, hsa-miR-451a, hsa-miR-196b-5p, hsa-miR-138-5p, hsa-miR-199a-5p, hsa-miR-199a-3p, hsa-miR-22-3p, hsa-miR-410-3p, hsa-miR-143-3p, hsa-miR-494-3p
